Organism: Homo sapiens
Source: miEAA, NPInter precursor

microRNAs (1):
- hsa-mir-24-1

microRNA set: SNX1
